Early myeloid cell, Bone marrow
Homo sapiens, CellMarker 2.0

Papers: Clonal evolution of acute myeloid leukemia revealed by high-throughput single-cell genomics. Nature communications 2020 (PMID 33087716)
Tissue: Bone marrow
Condition: normal

Marker genes (2):
- IL3RA (interleukin 3 receptor subunit alpha): reported as CD123; experiment (PMID 33087716)
- ANPEP (alanyl aminopeptidase, membrane): reported as CD13; experiment (PMID 33087716)
